Set: Liver Cirrhosis, Alcoholic
Species: Homo sapiens
Database: Enrichr library DisGeNET
Set type: genes associated with a disease
Resource: https://www.disgenet.org

Genes (92):
- TM6SF2 (transmembrane 6 superfamily member 2)
- PIAS3 (protein inhibitor of activated STAT 3)
- GPX1 (glutathione peroxidase 1)
- CCL4 (C-C motif chemokine ligand 4)
- PLAU (plasminogen activator, urokinase)
- NFKB1 (nuclear factor kappa B subunit 1)
- MPO (myeloperoxidase)
- APOA1 (apolipoprotein A1)
- AVP (arginine vasopressin)
- SMAD3 (SMAD family member 3)
- MIR629 (microRNA 629)
- GSTM1 (glutathione S-transferase mu 1)
- TGFB1 (transforming growth factor beta 1)
- SLC17A5 (solute carrier family 17 member 5)
- CTLA4 (cytotoxic T-lymphocyte associated protein 4)
- AKR1A1 (aldo-keto reductase family 1 member A1)
- IFNG (interferon gamma)
- MIR484 (microRNA 484)
- COL3A1 (collagen type III alpha 1 chain)
- MIR532 (microRNA 532)
- MMP2 (matrix metallopeptidase 2)
- SLCO6A1 (solute carrier organic anion transporter family member 6A1)
- HLA-A (major histocompatibility complex, class I, A)
- MIR589 (microRNA 589)
- SLC1A2 (solute carrier family 1 member 2)
- CD14 (CD14 molecule)
- NCAN (neurocan)
- SULT1E1 (sulfotransferase family 1E member 1)
- SOD2 (superoxide dismutase 2)
- IL6 (interleukin 6)
- IL1B (interleukin 1 beta)
- SELE (selectin E)
- CYP2B6 (cytochrome P450 family 2 subfamily B member 6)
- MIR141 (microRNA 141)
- CCL4L1 (C-C motif chemokine ligand 4 like 1)
- MIR421 (microRNA 421)
- MAT1A (methionine adenosyltransferase 1A)
- CALCOCO2 (calcium binding and coiled-coil domain 2)
- IL10 (interleukin 10)
- ALDH2 (aldehyde dehydrogenase 2 family member)
- STAT3 (signal transducer and activator of transcription 3)
- GPT (glutamic--pyruvic transaminase)
- HLA-B (major histocompatibility complex, class I, B)
- MIR17 (microRNA 17)
- ABCC1 (ATP binding cassette subfamily C member 1 (ABCC1 blood group))
- BCL2 (BCL2 apoptosis regulator)
- CXCL1 (C-X-C motif chemokine ligand 1)
- BW35
- SUGP1 (SURP and G-patch domain containing 1)
- TNF (tumor necrosis factor)
- GPC3 (glypican 3)
- GSTT1 (glutathione S-transferase theta 1)
- HFE (homeostatic iron regulator)
- MIR3615 (microRNA 3615)
- PPARG (peroxisome proliferator activated receptor gamma)
- GABRG2 (gamma-aminobutyric acid type A receptor subunit gamma2)
- FAS (Fas cell surface death receptor)
- MIR885 (microRNA 885)
- APOE (apolipoprotein E)
- MSC (musculin)
- MIR423 (microRNA 423)
- LMNA (lamin A/C)
- ST8SIA4 (ST8 alpha-N-acetyl-neuraminide alpha-2,8-sialyltransferase 4)
- CCL4L2 (C-C motif chemokine ligand 4 like 2)
- CYP2E1 (cytochrome P450 family 2 subfamily E member 1)
- TLR4 (toll like receptor 4)
- MMP13 (matrix metallopeptidase 13)
- ABCG2 (ATP binding cassette subfamily G member 2 (JR blood group))
- VDR (vitamin D receptor)
- PSC (Cholangitis, primary sclerosing)
- MIR193B (microRNA 193b)
- MIR93 (microRNA 93)
- MIR338 (microRNA 338)
- NAT2 (N-acetyltransferase 2)
- APOB (apolipoprotein B)
- XRCC1 (X-ray repair cross complementing 1)
- MIR483 (microRNA 483)
- MTHFR (methylenetetrahydrofolate reductase)
- GSTP1 (glutathione S-transferase pi 1)
- MBOAT7 (membrane bound acylglycerophosphatidylinositol O-acyltransferase MBOAT7)
- RELA (RELA proto-oncogene, NF-kB subunit)
- PNPLA3 (patatin like domain 3, 1-acylglycerol-3-phosphate O-acyltransferase)
- MDM2 (MDM2 proto-oncogene)
- CAT (catalase)
- TIMP1 (TIMP metallopeptidase inhibitor 1)
- TLR2 (toll like receptor 2)
- IL1RN (interleukin 1 receptor antagonist)
- CHI3L1 (chitinase 3 like 1)
- ADH1C (alcohol dehydrogenase 1C (class I), gamma polypeptide)
- GLUL (glutamate-ammonia ligase)
- ADH1B (alcohol dehydrogenase 1B (class I), beta polypeptide)
- CAV1 (caveolin 1)
